Organism: Rattus norvegicus
Source: miEAA, GO Annotations indirect mature

microRNAs (2):
- rno-miR-23a-3p
- rno-miR-500-3p

microRNA set: gamma-aminobutyric acid biosynthetic process (GO:0009449)
